# ZNF845 (zinc finger protein 845)

Organism: Homo sapiens
Source: ChEA3 tissue library, heart
Content: genes co-expressed with the factor in samples of this tissue

Co-expressed genes (300):
WDR89, ERCC8, ZNF322, HAUS2, ZNF816, MTERF1, ZNF578, CREB1, PARG, USP3, ZNF876P, KIF27, OBI1, WRN, ZNF761, ZNF718, ACVR2A, IFT70B, ALG10, ROCK1, ZNF518A, ZNF286B, SUGT1, HSPA14, CSNK1G1,
ZNF28, CTD-2331H12.8, PRIM2, BRI3BP, CASP8AP2, SHQ1, ZBTB35, IFT70A, NOL10, RCAN3, ZNF701, BMS1, SYT16, CIBAR1, TAF1A, SLC30A5, TLCD4-RWDD3, LRRC8B, PRPF18, CTD-2116N17.1, CDC14A, TAOK1, POLR1E, C21orf91, ZNF273,
MED6, IQCH, ANKRD18EP, SMG1P6, ZNF137P, ZNF267, SUZ12P1, RP11-113D6.10, HLA-L, ZNF525, EXO5, GNPNAT1, SENP8, PARGP1, ZKSCAN7, IFT38, ZRANB1, BBS12, ZNF550, SLC25A51, DNAAF4, RSRC1, CCDC148, TMEM260, CERS6,
SCAMP1, NBPF3, FAM91A1, FUT4, JRK, ANKRD18CP, LRRC37BP1, DTWD1, VDAC1P8, GUSBP2, NFATC3, ANKEF1, PDXDC1, C1QTNF3-AMACR, TCTN2, RNF2, UBXN8, CDYL2, THUMPD3, FAR2, ZFAT, MYB, ZNF154, MRPS31P4, TMF1,
STXBP4, RP11-611O2.3, AC092835.2, CHST6, RP11-467J12.4, ZNF778, PGA3, ELOA, OR7E12P, CHRNA5, KLRA1P, PRR4, EDRF1, ZC3H10, KCNJ13, NBPF12, ZNF19, TRIM17, UBE2Q2P2, CC2D2B, ZNF433, EIF2AK3, ANOS2P, RCL1, RAB40A,
DGCR5, RP11-27I1.4, TPTE2P2, FABP7, RP11-507M3.1, ZNF57, MCPH1, LRRC37A17P, GPN1, IQANK1, CSNK1A1, BPHL, FLVCR2, HAPSTR1, BMS1P4, TANGO6, RP11-206L10.8, ATP6AP1L, TTC5, BMS1P2, ATP6V0D2, RPL23AP2, ZNF337, RP11-453E17.3, LL22NC03-80A10.6,
HSD3BP5, AC007040.11, ZNF829, SMIM8, PGA5, OR2C3, DONSON, C5orf34, STRIP1, RP11-98J23.2, MOSMO, RP5-1021I20.4, ANKRD20A3P, ALG1L2, PGA4, SYNE4, PDXDC2P, NBPF1, ZNF23, RP11-815J4.6, ZNF22, RP11-295P9.13, DCP1A, GNG2, ZNF512,
SPECC1L-ADORA2A, Z97634.3, POLR1HASP, DNAI4, DET1, SMAD1, ZCCHC18, GNRHR, FSIP1, LASP1NB, RP11-345P4.6, RP11-231I13.2, TPTE2P6, AC025335.1, YTHDF3, RP11-177B4.1, CTTNBP2NL, RP11-1415C14.4, DFFB, OIP5, AC156455.2, ZNF442, CYP4F11, NANP, EBPL,
KCNE3, HEATR3, RP3-461F17.3, PDPK2P, OVOS2P, SHISAL2A, SEC22B, EAF1, RAB11FIP2, ZNF883, CPSF1P1, SLITRK5, SUGT1P3, LRRC74BNL, RP11-497H16.7, FAM135B, BMS1P7, RPSAP41, API5, ADAM21, NSUN3, RP11-611L7.2, NKAPP1, CD99P1, FAM86EP,
CCDC18, CTD-2666L21.1, RIOX1, MACC1, RP11-1280N14.3, ZC3H12B, CCDC200, STPG4, RP1-274L7.4, UBE2Q2, AC093642.5, MNAT1, AC002429.5, SLC24A4, SMURF2P1, TAS2R12P, ANKRD20A5P, SCN1A, TPTEP1, RSU1P3, KDM4D, ZNF232, FAM187A, YAP1, ADAM20,
CFAP47, OR2A9P, ZDHHC20, LINC00674, MEI4, PPP1R2, RP11-553K23.2, MLEC, UCHL3, RHEX, SLC71A3P, HMGN2P46, BLID, PIGBOS1, CLUHP3, RRN3P2, BPIFB1, AF011889.5, BAGE2, LRRC37A6P, MGAT2, SRARP, H3-7, SRP54-AS1, ALX3,
SAXO2, RP11-618P13.1, KIZ, UBE2Q2P1, RPL23AP53, GS1-114I9.3, ACMSD, RPS4XP16, KCTD14, GTF2IP7, RP11-515E23.1, INSL6, ACTG1P10, ATP2C2, ENPP7P1, OR7E126P, DNAAF19, NT5C1B, CEP164P1, ARHGEF38, PTCHD3P1, FAM86B3P, BMS1P17, SYNJ2BP-COX16, SLC44A3-AS1
